microRNA set: acylglycerol lipase activity (GO:0047372)
Species: Mus musculus
Database: miEAA, GO Annotations indirect mature

microRNAs (14):
- mmu-miR-3087-3p
- mmu-miR-3064-5p
- mmu-miR-3085-3p
- mmu-miR-703
- mmu-miR-17-5p
- mmu-miR-706
- mmu-miR-3067-5p
- mmu-miR-3102-3p
- mmu-miR-155-5p
- mmu-miR-3470a
- mmu-miR-15a-5p
- mmu-miR-129-5p
- mmu-miR-758-3p
- mmu-miR-301b-3p
